microRNA set: P00028 Heterotrimeric G protein signaling pathway rod outer segment phototransduction
Species: Mus musculus
Database: miEAA, miRWalk Pathways mature

microRNAs (14):
- mmu-miR-124-3p
- mmu-miR-149-5p
- mmu-miR-17-5p
- mmu-miR-19b-3p
- mmu-miR-1a-3p
- mmu-miR-24-3p
- mmu-miR-26a-5p
- mmu-miR-301b-3p
- mmu-miR-324-3p
- mmu-miR-362-5p
- mmu-miR-425-5p
- mmu-miR-541-5p
- mmu-miR-708-5p
- mmu-miR-7b-5p
